Relations of Homo sapiens OGN in curated interaction databases, through Pathway Commons

OGN interacts with ABL1 (IntAct) [PMID 17474147]; ASB7 (IntAct/BioGRID) [PMID 26186194, 28514442, 33961781]; CNPY3 (IntAct/BioGRID) [PMID 26186194, 28514442, 33961781]; COL14A1 (BioGRID) [PMID 26186194]; CRK (IntAct) [PMID 17474147]; DNAJC13 (BioGRID) [PMID 26186194]; HLA-DRB1 (BioGRID) [PMID 26186194]; HSP90B1 (BioGRID) [PMID 33961781]; LAMB1 (BioGRID) [PMID 26186194]; NPTX1 (IntAct/BioGRID) [PMID 26186194, 28514442, 33961781]; PCNA (IntAct) [PMID 26030842]; SLC28A3 (IntAct) [PMID 26481311]; SORL1 (BioGRID) [PMID 33961781]; SRC (IntAct) [PMID 17474147]; TANK (IntAct/BioGRID) [PMID 30561431]; TRADD (IntAct/BioGRID) [PMID 30561431].